Disease: congenital hemolytic anemia
Species: Rattus norvegicus
Database: Rat Genome Database disease ontology annotations
Description: Hemolytic anemia due to various intrinsic defects of the erythrocyte.
Identifier: DOID:589
Synonyms: ANEMIA, NEONATAL HEMOLYTIC, FATAL AND NEAR-FATAL; congenital hemolytic anaemia; congenital hemolytic anemias; FAMILIAL HEMOLYTIC ANEMIA; hereditary hemolytic anaemia; Hereditary Hemolytic Anemia
Parent terms: is a physical disorder; is a hemolytic anemia
Child terms with annotated genes: overhydrated hereditary stomatocytosis (1); dehydrated hereditary stomatocytosis (2); X-linked congenital hemolytic anemia (1); hereditary spherocytosis (15); congenital dyserythropoietic anemia (16); hereditary elliptocytosis (6); hemoglobinopathy (155); congenital nonspherocytic hemolytic anemia (18); glucosephosphate dehydrogenase deficiency (8); Rh-Null Disease, Amorph Type (1)
Evidence codes: ISO sequence orthology

Genes annotated directly (5):
- Gpi (glucose-6-phosphate isomerase): ISO PMID:8499925; ISO PMID:9856489
- Gsr (glutathione-disulfide reductase): ISO PMID:947404
- Hbb-b1 (hemoglobin, beta adult major chain): ISO PMID:1520632; ISO from ClinVar PMID:16790675
- Slc4a1 (solute carrier family 4 member 1 (Diego blood group)): ISO PMID:16227998; ISO PMID:8841202
- Rhd (Rh blood group, D antigen): ISO from CTD PMID:9657769

Further genes annotated to more specific terms (191):
Tpi1, Col1a1, Ikbkg, Vcam1, Ubn1, Serpinf1, Hagh, Gstt1, Hmox1, Lcn2, Cask, Prkar1a, Neb, Spta1, Cacna1h, Ryr1, Sufu, Cdan1, Epb41, Tbx1, Arsl, Add2, Tert, Nsd1, Dnah14,
Apoe, Kif23, Il6, Gss, Ctsa, Ins2, Hba-a2, Aars2, Arid1b, C3, Hk1, Hfe, Vps13d, Gclc, Cad, Abcc6, Hamp, Cd40lg, Szt2, Cttn, Umps, Thsd1, Cdin1, Slc17a5, Nt5c3a,
F3, Il5, Vegfa, Hba-a1, Ak1, Hbb-b2, Apob, Il10, Sos1, Ackr1, Hbs1l, Myom1, Cyb5a, Chrna1, Foxc2, Hmbs, Fen1, Myo18a, Nfe2l2, Alad, Flvcr1, Cfb, Lars2, Nkx2-5, Rhag,
Gstm1, Kif19, Sec23b, Hbb-bs, Rock2, Shoc2, Mbl2, Pklr, Svopl, Ank1, Ube2q2, Dhcr24, Ccbe1, Pecam1, Prpf19, Sptb, Cyp1a2, Mdfic, Adamts3, Atp11c, Serpina11, F2, Galnt14, Rapsn, Slc12a1,
Gh1, Rnf213, Nos3, Gch1, Arid1a, Il1a, Rit1, Ntrk1, Cox4i2, Pgf, Dhodh, Bcl11a, Hbg1, Ptpn11, G6pd, Hp, Lbr, Gata1, Notch2, Cyp2c6, Atrx, Tk2, Ryr3, Igfbp3, Alb,
Ppp1r15a, Irak4, Vps4a, Flt4, Acta1, Epo, Lztr1, Calcrl, Slc7a7, Nppb, Gba1, Mocs3, Zmiz1, Pjvk, Pafah1b1, Pon1, Smarcb1, Tfr2, Mgat2, Kcnn4, Mdm2, Racgap1, Ehbp1l1, Piezo1, Gcdh,
Hba-a3, Zrsr2, Ammecr1, Tgfb1, Epb42, Selp, Slc26a3, Tnnt2, Klf1, Gpx1, Gusb, Trio, Pde9a, Tnf, Diaph3, Mpdu1, Cln5, Mybphl, Hbe1, Il1b, Ascc1, Myrf, Neu1, RT1-Bb, Cbl,
Ifng, Hras, Lpin2, Mthfr, Man2a1, Ephb4, Wdr44, Cftr, Foxp3, Cd36, Fzd6, Cdc42, Tfrc, Sftpa1, Cyb5r3, Gldn
